Organism: Mus musculus
Source: Gene Ontology annotations
Aspect: molecular function
Evidence codes: IBA biological aspect of ancestor; IDA direct assay; IEA electronic annotation; ISO sequence orthology; ISS sequence or structural similarity

Genes annotated directly (1):
- Peds1: enables, IDA PMID:32209662; IEA; ISS; IBA; 1 more

GO term: plasmanylethanolamine desaturase activity
Catalysis of the reaction:1-(1,2-saturated alkyl)-2-acyl-sn-glycero-3-phosphoethanolamine + 2 Fe(II)-[cytochrome b5] + 2 H+ + O2 = 1-O-(1Z-alkenyl)-2-acyl-sn-glycero-3-phosphoethanolamine + 2 Fe(III)-[cytochrome b5] + 2 H2O.
Identifier: GO:0050207
Synonyms: plasmenylethanolamine desaturase activity
Parent terms: is a oxidoreductase activity, acting on paired donors, with oxidation of a pair of donors resulting in the reduction of molecular oxygen to two molecules of water
